Organism: Drosophila melanogaster
Source: FlyEnrichr library GO Cellular Component 2018
Set type: genes annotated to a Gene Ontology cellular component

Genes (60):
- RpLP0-like (Ribosomal protein LP0-like)
- RpL10 (Ribosomal protein L10)
- RpL36 (Ribosomal protein L36)
- RpL4 (Ribosomal protein L4)
- hoip (hoi-polloi)
- RpL27A (Ribosomal protein L27A)
- CG13096 (uncharacterized protein)
- RpL27 (Ribosomal protein L27)
- RpL15 (Ribosomal protein L15)
- RpL17 (Ribosomal protein L17)
- RpL9 (Ribosomal protein L9)
- RpL22 (Ribosomal protein L22)
- RpL7-like (Ribosomal protein L7-like)
- RpLP2 (Ribosomal protein LP2)
- RpL10Aa (Ribosomal protein L10Aa)
- RpL36A (Ribosomal protein L36A)
- RpL30 (Ribosomal protein L30)
- CG6769 (uncharacterized protein)
- RpL22-like (Ribosomal protein L22-like)
- RpL41 (Ribosomal protein L41)
- RpL13A (Ribosomal protein L13A)
- RpL19 (Ribosomal protein L19)
- RpL24 (Ribosomal protein L24)
- RpL11 (Ribosomal protein L11)
- RpL35A (Ribosomal protein L35A)
- RpL5 (Ribosomal protein L5)
- RpL18 (Ribosomal protein L18)
- RpLP0 (Ribosomal protein LP0)
- RpL3 (Ribosomal protein L3)
- RpLP1 (Ribosomal protein LP1)
- RpL12 (Ribosomal protein L12)
- RpL37-1 (Ribosomal protein L37-1)
- RpL37A (Ribosomal protein L37A)
- RpL14 (Ribosomal protein L14)
- RpL23 (Ribosomal protein L23)
- RpL8 (Ribosomal protein L8)
- RpL32 (Ribosomal protein L32)
- RpL31 (Ribosomal protein L31)
- RpL18A (Ribosomal protein L18A)
- RpL26 (Ribosomal protein L26)
- RpL10Ab (Ribosomal protein L10Ab)
- RpL23A (Ribosomal protein L23A)
- RpL28 (Ribosomal protein L28)
- mRpL1 (mitochondrial ribosomal protein L1)
- RpL40 (Ribosomal protein L40)
- RpL6 (Ribosomal protein L6)
- RpL29 (Ribosomal protein L29)
- RpL24-like (Ribosomal protein L24-like)
- RpL7A (Ribosomal protein L7A)
- RpL38 (Ribosomal protein L38)
- RpL37-2 (Ribosomal protein L37-2)
- RpL34a (Ribosomal protein L34a)
- RpL34b (Ribosomal protein L34b)
- RpL39 (Ribosomal protein L39)
- NHP2 (NHP2)
- RpL35 (Ribosomal protein L35)
- RpL21 (Ribosomal protein L21)
- Surf6 (Surfeit 6)
- RpL7 (Ribosomal protein L7)
- RpL13 (Ribosomal protein L13)

Gene set: cytosolic large ribosomal subunit (GO:0022625)
